Gene list: GOBP_EMBRYONIC_VISCEROCRANIUM_MORPHOGENESIS
Species: Homo sapiens
Database: MSigDB 2026.2.Hs, GO biological process
Description: embryonic viscerocranium morphogenesis
Exact source: GO:0048703

Members (5):
- NIPBL (NIPBL cohesin loading factor)
- LHX1 (LIM homeobox 1)
- MTHFD1 (methylenetetrahydrofolate dehydrogenase, cyclohydrolase and formyltetrahydrofolate synthetase 1)
- MTHFD1L (methylenetetrahydrofolate dehydrogenase (NADP+ dependent) 1 like)
- TBX1 (T-box transcription factor 1)
